Organism: Homo sapiens
Source: ChEA3 tissue library, lymphatic
Content: genes co-expressed with the factor in samples of this tissue

Co-expressed genes (300):
RP11-80H18.3, AC024592.12, CTD-2319I12.10, TEFM, RP11-134E15.2, PHOSPHO2, MED20, NFU1, BNIP3P1, MRPS12, JKAMP, ETV2, YWHAZP3, PIPSL, RPL7P21, TRMT10A, FUNDC1, VPS25, ABHD5, COQ5, MED31, STYX, RP11-463D19.2, C1orf74, COMMD10,
YIPF5, PABPC1P4, SHLD2P1, RP5-1028K7.3, CTB-52I2.4, GOLGA7, RP11-288E14.2, GPATCH1, RNF6, INTS5, RBM18, PDK3, EFCAB10, NUDT17, TRMT10C, ZNF324, CEP162, GOLGA8S, SPATA24, TIMM22, C19orf44, TRAPPC6B, GAPDHP1, MSNP1, SRP68,
MTM1, PUS3, RP5-994D16.12, MTMR2, C2orf42, TPK1, XPA, CTD-2583A14.10, ASZ1, RP11-729L2.2, CDC20P1, RP11-466F5.9, TMPRSS12, RP11-791G16.2, TYW2, DENR, CDNF, VPS26C, SERBP1P5, NUP35, CWC27, CEP57L1, ASF1A, RPS7P14, CXorf58,
RPL12P8, TAF1B, C4orf46, AC020983.5, CH507-42P11.1, AC007041.2, PRND, RP11-51L5.7, RP11-314A15.2, HNRNPA1P12, PSMD1, DDX10P2, RP4-791C19.1, ACD, AC016716.1, RP11-435F17.1, RP11-1348G14.1, METTL18, GON7, NRADDP, CTD-2192J16.24, FAM185A, DIMT1, C1orf56, RPS11P6,
SRR, BORCS7, EIF2S3B, UFSP2, PCARE, RP11-340I6.6, XXBAC-BPG248L24.12, INTS13, PTGES3P3, GPR180, PABPC1P10, U91328.2, ZNF799, RP11-347H15.2, LRRC3, RNF5P1, PMS2P11, AC012066.1, RP5-935K16.2, TRAF6P1, KTI12, ZNF736P8Y, SLC25A6P6, RP11-510I21.1, XXBAC-B562F10.12,
RP11-215G15.4, NBPF17P, IGHV3OR16-12, UFSP1, AP000721.4, DUSP11, SLC25A41, DPH6, AC008268.2, RP3-514P16.1, CEP19, NCAPD2P1, RP11-428G5.4, DCAF1, RP5-994D16.11, DMRTC1, IGHV3-52, FTH1P3, CNN3P1, C14orf119, RP1-232L22__B.1, RP11-196G11.1, NEDD1, TRAPPC3, CCDC43,
MRPL50, PDCL3, GPX1P1, DPM1, AC019070.1, PRR29, CTD-2651B20.5, SOAT1, MYCBP, INIP, HMGN2P15, SNW1, SPTLC2, FASTKD4, HDDC3, HPF1, PCTP, FAM209A, MBOAT4, IL5RA, SNX6, RP1-303A1.1, HSFX1, DMRTC1B, IPO11,
UBE2L5, TAS2R64P, FBXW4P1, CWC22, CA14, AFG1L, DYNC1LI1, PLPBP, FBXO4, ATP5MK, C1orf216, PROCA1, MAGED4, CDK7, POLE3, SPRTN, MTCO3P22, STMND1, DNAAF6, FOXH1, PSMD5, FXYD7, POGLUT1, ZNF101P2, LANCL3,
CHRNE, ATG5, SLC10A7, DCUN1D1, GRAMD4P3, UBE2V2, DPP9, WDR25, RNF39, DNAJC24, ZNF77, ARL14EP, COMMD2, ENTPD7, ALG5, DENND10, RPUSD2, SKA2, CDC42, PEX3, TXNDC9, BBS7, BORCS6, COMMD3, GAPDHP68,
CEP76, CDC26, TM2D1, SLC17A5, NSFP1, CTB-134H23.2, TMEM50A, SAR1A, EXOSC3, YARS2, RPS10P3, DCTD, AASDH, DZANK1, MMGT1, RP11-574F21.3, RCE1, JMJD7, TIMM21, UBXN2A, MTMR6, CUL2, ADRB2, ETNK1, LYSMD3,
LMBRD1, JPH4, GINS3, STXBP3, FTH1P20, BNIP2, OSTF1, USP42, TIGAR, SLC25A40, ASTE1, ACYP1, CSTF1, SDHAF3, AC018755.16, KBTBD4, NDUFB3, IDE, GRK4, RP11-680E19.1, NMI, PLEKHB2, AMIGO3, OSTC, ZCCHC10,
ZNF564, TENT2, CISD1, SNRNP27, PLAA, GATC, MZT1, TMX1, SNHG33, FAM114A2, PIK3R4, DNAJB14, RP1-273G13.1, BORA, GALK2, RTP4, CMTM6, PLRG1, KCNJ5-AS1, IFTAP, EEF1A1P5, ARMC3, LURAP1, RHCE, GTF2H4

Transcription factor: THAP1 (THAP domain containing 1)
